Organism: Mus musculus
Source: Enrichr library MGI Mammalian Phenotype 2017
Set type: genes associated with a phenotype

Genes (97):
Akap9, Akt1, Ar, Atm, Bad, Blk, Bscl2, Ccdc42, Ccnb1ip1, Cdk16, Cdk4, Cdkn1a, Clcn2, Cnot7, Ctcfl, Cyp11a1, Dazap1, Dhh, Dmrtb1, Ebf2, Efemp1, Elmo1, Endog, Ercc2, Esr1,
Ewsr1, Fads1, Fads2, Fancg, Fkbp4, Gabrr2, Gal3st1, Gatm, Gnrhr, Gpld1, Gpx1, Gtf2a1, Hhat, Hmgb2, Hormad1, Hsd17b4, Kcnj6, Kiss1r, Lama2, Lgr4, Lrat, Lrp2, Lypd6, Mei4, Mmachc,
Mgat2, Mybl1, Ncoa2, Nos2, Nphp1, Nr0b1, Nr5a1, Otc, Ovol1, Pafah1b1, Pax2, Pcgf2, Pdk1, Pepd, Pias2, Plat, Plekha1, Rbp4, Prkcq, Ptdss2, R3hdm1, Rara, Rassf8, Rln1, Rpl31,
Rspo1, Scara5, Scmh1, Sgpl1, Six5, Skp2, Slitrk1, Sox3, Star, Sult1e1, Sycp2, Taf7l, TAZ, Tex19.1, Tmed10, Tmem119, Tst, Twist2, Txndc5, Vti1a, Xpa, Zbtb16

Gene set: MP:0001146 abnormal testis morphology
